Pathway: ID
Species: Mus musculus
Database: NetPath, Enrichment Map gene sets
Note: members projected from human orthologs

Genes (23):
- Atf3 (activating transcription factor 3)
- Cdk2 (cyclin dependent kinase 2)
- Elk1 (ETS transcription factor ELK1)
- Elk3 (ETS transcription factor ELK3)
- Elk4 (ETS transcription factor ELK4)
- Fhl2 (four and a half LIM domains 2)
- Hes1 (hes family bHLH transcription factor 1)
- Id3 (inhibitor of DNA binding 3)
- Map2k1 (mitogen-activated protein kinase kinase 1)
- Map2k2 (mitogen-activated protein kinase kinase 2)
- Mapk1 (mitogen-activated protein kinase 1)
- Mapk3 (mitogen-activated protein kinase 3)
- Myf5 (myogenic factor 5)
- Pax5 (paired box 5)
- Psmd4 (proteasome (prosome, macropain) 26S subunit, non-ATPase, 4)
- Raf1 (Raf1 proto-oncogene, serine/threonine kinase)
- Rb1 (RB transcriptional corepressor 1)
- Rbl1 (RB transcriptional corepressor like 1)
- Rbl2 (RB transcriptional corepressor like 2)
- Smad3 (SMAD family member 3)
- Smurf2 (SMAD specific E3 ubiquitin protein ligase 2)
- Tcf3 (transcription factor 3)
- Tcf7l2 (transcription factor 7 like 2, T cell specific, HMG box)
